# MEE29

Organism: Arabidopsis thaliana
Source: miEAA, NPInter mature

microRNAs (2):
- ath-miR414
- ath-miR419
